Organism: Homo sapiens
Source: ChEA3 tissue library, pancreas
Content: genes co-expressed with the factor in samples of this tissue

Co-expressed genes (300):
SIMC1, CHD1L, ZBTB35, ZNF586, EIF4ENIF1, UBAP2, BARD1, TMEM40, TXNL4B, ZBTB49, NEIL3, CNOT10, SENP1, SKA3, NT5M, USP13, ATXN7L1, ZNF782, R3HDM1, ZNF564, RP11-603J24.9, AURKAP1, RBM14-RBM4, ANKAR, NPAT,
U2AF1, FIP1L1, UCP2, UIMC1, HSPBAP1, ARID2, ILKAP, RP11-274B21.1, CCT6A2P, DCLRE1B, PLEKHA8P1, CLHC1, INVS, AC093642.5, PAXIP1, TMPPE, TBC1D31, POLE2, TBP, BANP, ARHGAP17, POLR3C, RP11-244H3.4, DHX35, EPS15L1,
CHRAC1, CTD-2017C7.3, LUC7L2, TEX10, STK4, ODF2, E2F2, SEPTIN6, BATF3, RP11-474G23.1, RMC1, DDX18P1, AKR1E2, RP11-526D8.11, RBL1, RBP7, TM6SF1, ZC3HAV1L, DNA2, OXNAD1, ATAD2B, RNY4P13, RGS10, METTL21EP, RBPMS2,
CEP78, TPM3, CDK5RAP1, GTF2H2C, NLRC4, SEC61A2, HDX, TDRD3, DHX57, CDC14A, SSH2, CEP192, ZNF280C, TET2, VRK1, ZBTB24, YY1AP1, NVL, RNF216P1, ERCC6L2, ZNF530, PLD6, SIAH2, BBOF1, PIM2,
PPWD1, PSTPIP2, RMDN2, ZGRF1, STON2, XK, AC024592.12, EOMES, PLAAT1, RFC5, TPM3P7, H3C10, ABCC4, H2BC7, NLRP3, LL22NC03-30E12.10, KIF24, VRK2, NFE2, FIRRM, VEPH1, CIAPIN1, ACTB, LAT2, PGRMC1,
RP11-427P5.3, RP1-130L23.1, AKAP5, FBXO40, NUP214, SBSPON, ARMC8, RBM33, NFAT5, ZC3H12B, KIF15, RPL39P26, ZBTB14, PHAF1, SLC47A1, POLR2J4, RNF169, POC1A, GLYATL1P2, RP11-10L12.1, NANOGP8, TLK2, TMCO5B, SSR4P1, TRAPPC3L,
TRNT1, POLE3, INO80D, H2BC15, SLC2A3P1, CTD-3092A11.1, LAX1, RP11-453N18.1, TRAIP, TSPAN33, WDR44, H2BC3, PSME3IP1, AOAH, LSM12P1, ANKRD55, H2BC4, MEMO1, RP11-213G2.3, MTMR14, TAF2, NFATC2, AC127070.1, ANKRD44, CYP2F2P,
MTRNR2L2, SLC24A1, PRELID3A, CEP68, BRIP1, DPY19L1P1, HBQ1, ZNF699, H4C9, SAXO6, CENPV, PHKA1P1, RBM38, ZNF443, SLBP, CHAF1B, LRCH3, QRSL1, ALMS1, ZNF35, ARHGAP10, TNNC2, HDAC8, LANCL2, CRLF3,
MTBP, RAB8A, TAMM41, RP11-108M11.3, LYL1, RAD9B, AGO2, SLF1, CTNNBL1, HNRNPA1L2, CCDC138, LGALS12, ZNF700, CCSAP, SIN3A, RP11-57B24.1, H3P16, LGALSL, TNPO1P1, AKAP10, ZNF430, GRK6, ROPN1L, MPHOSPH9, SP2,
ADIPOR1, PHC3, SMG1P5, TRIM58, GPATCH1, GS1-124K5.12, H2AC11, ZNF367, RMP64, CDYL, ARL13B, SCLT1, CD300E, NLK, GPR18, AC005086.3, SUSD3, PCYT1B, ZNF689, KLHDC1, GFI1B, RP11-686D22.7, CTC-487M23.8, VSTM1, MED12L,
FNBP1, HYAL3, NUP93, TTC27, KCNJ13, KIAA0753, RUFY1, RP11-632K20.2, TDP1, TENT2, PTTG3P, H2BC17, CIDECP1, CABP5, GMPR, FANCM, CA7, CBLL1, FRMD3, DUS2, ECD, GP6, RP11-567G24.1, MFSD2B, NFXL1,
CLEC7A, AC004980.9, MTERF1, ZNF225, APLF, CLEC1B, GCSAML, ZNF644, PF4, CD160, RGS19, CTD-3138B18.4, ST8SIA6, NRF1, USF3, OSBP2, ZNF438, ZNF343, C1orf162, FAM185A, BUD13, CPNE8, SH3BP5, NUP54, GLYAT

Transcription factor: ZNF346 (zinc finger protein 346)
